Activation of Ca-permeable Kainate Receptor
Homo sapiens, Harmonizome dataset Reactome Pathways 2024

Link: https://reactome.org/PathwayBrowser/#/R-HSA-451308
Set type: pathway
Association: protein-pathway associations from curated pathways
Measurement: association by literature curation

Genes (10):
- GRIK2 (glutamate ionotropic receptor kainate type subunit 2)
- GRIK1 (glutamate ionotropic receptor kainate type subunit 1)
- DLG3 (discs large MAGUK scaffold protein 3)
- GRIK3 (glutamate ionotropic receptor kainate type subunit 3)
- GRIK4 (glutamate ionotropic receptor kainate type subunit 4)
- GRIK5 (glutamate ionotropic receptor kainate type subunit 5)
- CALM1 (calmodulin 1)
- NCALD (neurocalcin delta)
- DLG1 (discs large MAGUK scaffold protein 1)
- DLG4 (discs large MAGUK scaffold protein 4)
